Organism: Mus musculus
Source: miEAA, GO Annotations indirect mature

microRNAs (22):
- mmu-miR-1247-5p
- mmu-miR-1927
- mmu-miR-1933-3p
- mmu-miR-1941-3p
- mmu-miR-1956
- mmu-miR-19b-3p
- mmu-miR-218-5p
- mmu-miR-223-3p
- mmu-miR-24-3p
- mmu-miR-3084-3p
- mmu-miR-3103-3p
- mmu-miR-3110-5p
- mmu-miR-329-3p
- mmu-miR-331-3p
- mmu-miR-340-3p
- mmu-miR-340-5p
- mmu-miR-362-3p
- mmu-miR-5135
- mmu-miR-590-3p
- mmu-miR-665-3p
- mmu-miR-7a-5p
- mmu-miR-7b-5p

microRNA set: vesicle tethering (GO:0099022)
